GO term: D-xylulose reductase activity
Species: Schizosaccharomyces pombe
Database: Gene Ontology annotations
Description: Catalysis of the reaction: NAD+ + xylitol = D-xylulose + H+ + NADH.
Identifier: GO:0046526
Synonyms: xylitol dehydrogenase activity
Parent terms: is a oxidoreductase activity, acting on the CH-OH group of donors, NAD or NADP as acceptor; is a hexitol dehydrogenase activity
Aspect: molecular function
Evidence codes: IDA direct assay

Genes annotated directly (1):
- tms1 (hexitol dehydrogenase): enables, IDA PMID:36732376
